Set: TEAD4
Species: Homo sapiens
Database: Harmonizome dataset ChEA Transcription Factor Targets
Description: TEA domain family member 4. This gene product is a member of the transcriptional enhancer factor (TEF) family of transcription factors, which contain the TEA/ATTS DNA-binding domain. It is preferentially expressed in the skeletal muscle, and binds to the M-CAT regulatory element found in promoters of muscle-specific genes to direct their gene expression. Alternatively spliced transcripts encoding distinct isoforms, some of which are translated through the use of a non-AUG (UUG) initiation codon, have been described for this gene. [provided by RefSeq, Jul 2008] (NCBI Entrez Gene Database, 7004)
Link: http://www.ncbi.nlm.nih.gov/gene/7004
Set type: transcription factor
Association: target gene-transcription factor associations from low-throughput or high-throughput transcription factor functional studies
Measurement: association by data aggregation

Genes (2064):
AADACL3, AAMDC, ABCA3, ABCA4, ABCA5, ABCA6, ABCA8, ABCB8, ABCB9, ABCC2, ABCC9, ABHD17C, ABL1, ABL2, ABLIM2, ABTB2, ABTB3, ACACA, ACACB, ACAD9, ACADSB, ACAN, ACAP2, ACBD5, ACBD6,
ACP7, ACSL3, ACSL5, ACTL6A, ACTN1, ACTR1A, ACTR2, ADAM12, ADAMTS12, ADAMTS18, ADAMTS3, ADAMTSL4, ADARB1, ADARB2, ADCY10, ADCY2, ADD3, ADGB, ADGRB3, ADGRF5, ADGRG6, ADGRL2, ADGRL3, ADGRV1, ADHFE1,
ADIPOR1, ADK, ADNP, ADRA1B, ADSS2, AFAP1, AFAP1L1, AFF3, AFG1L, AFG3L2, AGAP1, AGFG1, AGFG2, AGGF1, AGL, AGPAT5, AGRN, AGTPBP1, AHCTF1, AHNAK, AICDA, AIFM2, AJAP1, AJUBA, AK2,
AK5, AK7, AK8, AKAP12, AKAP6, ALDH7A1, ALG14, ALG6, ALKBH2, ALKBH3, ALPK2, AMOTL1, AMOTL2, AMPH, ANAPC1, ANK2, ANK3, ANKAR, ANKDD1B, ANKRD10, ANKRD26, ANKRD33B, ANKRD40, ANKRD44, ANKRD55,
ANKS1B, ANLN, ANO1, ANO6, ANXA7, AOPEP, AP1S3, AP2B1, AP4S1, APBA1, APBB2, APC, APLF, APLP2, APPBP2, APPL1, ARAP2, ARFIP1, ARG1, ARHGAP15, ARHGAP21, ARHGAP22, ARHGAP24, ARHGAP26, ARHGAP39,
ARHGAP44, ARHGEF10L, ARHGEF17, ARHGEF28, ARHGEF3, ARID1A, ARID1B, ARID5B, ARIH2, ARL15, ARMC8, ARPC5L, ARPP21, ARRDC1, ARRDC3, ARSB, ARSI, ART3, ASAH1, ASCC2, ASIC2, ASNSD1, ASTN2, ASXL3, ATAD2,
ATAD5, ATF2, ATF3, ATG10, ATG14, ATG16L1, ATG4C, ATIC, ATL1, ATN1, ATP10B, ATP10D, ATP2B2, ATP5F1A, ATP5MC3, ATP6V0A2, ATP6V0A4, ATP6V1C2, ATP8A1, ATP8A2, ATP8B4, ATRNL1, ATXN1, ATXN7L1, ATXN7L3B,
AUTS2, AVEN, AZIN1, B3GALNT1, BABAM2, BAG5, BAHCC1, BARD1, BAZ2A, BAZ2B, BBOF1, BBS2, BBS9, BCAR3, BCAS3, BCKDHB, BCL2L1, BCL7C, BEND3, BEND7, BHLHE41, BICC1, BICDL2, BICRA, BIRC6,
BLNK, BLTP2, BLVRB, BMAL1, BMAL2, BMERB1, BMP1, BMP8A, BMPER, BOK, BRD3, BRINP3, BRK1, BSG, BTAF1, BZW2, C11orf16, C11orf91, C12orf43, C14orf39, C17orf58, C18orf32, C1orf21, C2CD2L, C2CD5,
C2orf76, C5AR2, C5orf24, C6orf163, C8B, C8orf33, C9orf85, CA11, CA6, CABIN1, CACHD1, CACNA1A, CACNA1C, CACNA1D, CACNA1E, CACNA2D1, CACNA2D3, CACNB4, CACNG8, CADM1, CADPS, CALD1, CALHM1, CAMK1D, CAMSAP2,
CAMTA1, CAPN11, CAPN7, CARD11, CARF, CASP7, CASP8, CASQ2, CASR, CASS4, CAST, CASTOR2, CBLIF, CCDC117, CCDC138, CCDC15, CCDC175, CCDC3, CCDC30, CCDC60, CCDC66, CCDC69, CCDC88A, CCDC91, CCDC92,
CCL11, CCN2, CCND3, CCNF, CCNG2, CCSAP, CCSER1, CCT5, CD101, CD247, CD320, CDC16, CDC23, CDC27, CDC40, CDC42SE2, CDCA4, CDCA7, CDH13, CDH2, CDH20, CDH22, CDH23, CDH26, CDH3,
CDH4, CDIN1, CDIP1, CDK14, CDK15, CDK17, CDK19, CDK20, CDK5RAP2, CDK7, CDKAL1, CDKL3, CDKL4, CDKN2A, CDKN2AIP, CDNF, CDYL, CELF2, CEMIP, CENPC, CENPW, CEP112, CEP128, CEP152, CEP164,
CEP19, CEP20, CEP250, CEP295NL, CEP350, CEP41, CEP72, CEP89, CEPT1, CERS3, CERS6, CFAP20, CFAP20DC, CFAP210, CFAP251, CFAP43, CFAP52, CFAP57, CFAP70, CFAP95, CFI, CGN, CHAF1B, CHAT, CHCHD3,
CHD2, CHD6, CHD9, CHGB, CHMP3, CHN1, CHRAC1, CHRM3, CHST11, CHST12, CHST3, CHST8, CHSY3, CHTF8, CIMIP6, CIP2A, CIRSR, CISD2, CKAP2L, CLCA2, CLDN12, CLIC4, CLIP1, CLIP4, CLMP,
CLNK, CLPB, CLPSL2, CLRN2, CLSTN2, CLVS1, CLYBL, CMSS1, CMTR1, CNIH3, CNKSR1, CNNM2, CNOT1, CNOT11, CNOT2, CNOT9, CNTNAP5, COA4, COBLL1, COG3, COG5, COG8, COL13A1, COL15A1, COL19A1,
COL22A1, COL23A1, COL4A3, COL4A4, COL5A2, COLEC11, COMMD1, COMMD7, COMP, COPA, COQ3, COQ5, COTL1, COX14, CPED1, CPNE9, CPS1, CPXM2, CPZ, CR1L, CRAMP1, CREB3L2, CREBL2, CREBRF, CRK,
CRKL, CRLF2, CRLF3, CRLS1, CRPPA, CRTAC1, CRTC3, CRYGS, CSGALNACT1, CSNK1A1, CSPP1, CSTPP1, CTBP2, CTDSPL, CTNNA1, CTNNA3, CTNNAL1, CTNND1, CTNND2, CTR9, CTSK, CTTNBP2NL, CUBN, CUL4A, CUL5,
CUTC, CXCL1, CYB5A, CYB5R4, CYP19A1, CYP2W1, CYP7A1, CYRIA, CYRIB, D2HGDH, DAAM1, DAB1, DAB2, DAPL1, DBR1, DBX2, DCAF10, DCAF12, DCAF7, DCBLD2, DCLK1, DCTD, DCUN1D2, DCUN1D4, DDAH1,
DDO, DDX19B, DDX39B, DDX4, DDX5, DENND1A, DENND4C, DENND5B, DEPTOR, DGKE, DGKH, DHFR, DHX37, DHX40, DIAPH1, DIP2B, DIP2C, DIRAS2, DIXDC1, DLEU2, DLGAP1, DLGAP2, DLGAP4, DLL4, DLST,
DMPK, DMRTB1, DNAAF1, DNAAF10, DNAAF2, DNAAF5, DNAAF9, DNAH11, DNAH17, DNAH2, DNAH6, DNAJC16, DNAJC24, DNAJC5B, DNAJC8, DNAL1, DNM1L, DNM3, DNMBP, DNMT1, DOCK1, DOCK4, DOCK5, DOCK9, DOK5,
DOK7, DOP1A, DOT1L, DPP8, DPPA4, DPT, DPY19L1, DPYSL2, DPYSL5, DRC2, DRC8, DRG1, DROSHA, DSTN, DSTYK, DTD1, DTNA, DUSP3, DYNC1I2, DYNC2LI1, DYNLT1, DYSF, E2F7, EBF1, EBF3,
ECT2, EDEM1, EDEM2, EDNRB, EFCAB5, EFCAB6, EFS, EGFR, EHD1, EHD4, EIF1AX, EIF3B, EIF3H, EIF3J, EIF4B, EIF4E, EIF4EBP1, EIF4EBP2, EIF4G3, EIF4H, EIPR1, ELAC2, ELAPOR1, ELAVL2, ELF2,
ELMO1, ELMOD1, ELP6, EMB, EML5, EML6, ENC1, ENOX1, ENSA, ENTPD5, ENTREP2, EPAS1, EPB41L1, EPB41L2, EPB41L3, EPHA4, EPN2, EPS15, ERBB2, ERBB4, ERG, ERI3, ERICH1, ERP29, ESCO1,
ESR2, ESRRB, ESRRG, ETL4, ETNPPL, ETS2, ETV5, ETV6, EVI5, EXO5, EXOC2, EXOC4, EXOC5, EXOC6B, EXOSC8, EXPH5, EXT2, EYA1, F11R, F5, FABP12, FAF1, FAM107B, FAM110B, FAM133B,
FAM135B, FAM13C, FAM151A, FAM151B, FAM161B, FAM163A, FAM178B, FAM193A, FAM20A, FAM221A, FAM234B, FAM78B, FANCC, FANCL, FANK1, FARP1, FARS2, FASTKD1, FASTKD3, FAT1, FAT3, FAT4, FBN1, FBN2, FBXL12,
FBXL13, FBXL20, FBXO24, FBXO34, FBXO36, FBXO38, FBXO4, FBXO7, FBXO9, FBXW10, FCHO2, FERMT2, FEZ2, FGD3, FGD4, FGF16, FGF20, FGF9, FGFR2, FGFR4, FGGY, FHOD1, FHOD3, FIG4, FILIP1,
FJX1, FKBP2, FKBP5, FKBP9, FLNB, FLRT3, FLT1, FLVCR2, FLYWCH1, FMN1, FMNL2, FNBP1, FNBP4, FNDC3B, FNTB, FOXJ3, FOXM1, FOXN3, FOXP1, FPGS, FRAS1, FREM2, FRMD3, FRMD4A, FRMD4B,
FRMD5, FRMPD1, FRY, FRYL, FSTL1, FTO, FUBP3, FUCA1, FXR2, FYB2, FZD3, FZD8, G3BP2, G6PD, GAB2, GABRB2, GALNT1, GALNT14, GALNT7, GALNTL6, GAPDHS, GAREM1, GARRE1, GAS1, GAS2L3,
GAS7, GATA4, GATAD2A, GATC, GCA, GCLC, GCNT1, GCNT2, GCOM1, GDE1, GDF6, GJB3, GK5, GLA, GLB1, GLCCI1, GLE1, GLG1, GLI2, GLIS3, GLRX, GLS, GLS2, GLT8D2, GMDS,
GMFB, GNB2, GNE, GNG7, GNPDA2, GOLGA3, GOLGA7, GOLPH3, GORASP2, GOT1, GPAM, GPATCH2L, GPC3, GPC6, GPR157, GPR45, GPR87, GPRASP3, GPSM2, GPX4, GRAMD1B, GREB1, GREM2, GRIA3, GRIN1,
GRIN2A, GRIN2B, GRIN3A, GRIP1, GRM3, GRM8, GRPEL1, GRSF1, GRXCR1, GSE1, GTF2IRD1, GTF3C2, GUCD1, GULP1, H2BC4, H3-3B, HACD1, HACD3, HACE1, HADH, HAPLN2, HCN1, HCRTR2, HDAC3, HDAC8,
HDAC9, HDGF, HDGFL2, HELQ, HHIPL1, HIC2, HINT1, HIP1, HIPK2, HIPK3, HIRA, HK1, HLA-DMA, HMCN2, HMG20A, HMGN3, HMGXB3, HMOX1, HNF1B, HOPX, HOXB9, HOXD1, HOXD3, HP1BP3, HPSE2,
HROB, HS2ST1, HS3ST1, HS6ST3, HSCB, HSD17B4, HSDL2, HSF2BP, HSPA4, HSPBP1, HTR3A, HTRA1, HTRA3, HUS1, HYCC1, HYDIN, IARS1, ID2, IDH2, IER3IP1, IFNAR1, IFT140, IFT43, IGF2BP1, IGF2BP3,
IGF2R, IGFBP5, IGSF21, IGSF3, IKBKG, IKZF2, IL12RB2, IL17RD, IL31RA, IL6ST, IMPG2, ING3, INO80, INO80D, INPP1, INPP4A, INPP5F, INSL5, INSM2, INSR, INTS14, INTS3, INTS4, INTU, IP6K1,
IPO11, IQCJ-SCHIP1, IQGAP2, IQUB, IRAK2, IRF2, IRF2BPL, ISG20L2, ISM1, ISX, ITFG1, ITGA1, ITGA6, ITGA9, ITGB4, ITGB6, ITPR1, ITPR2, JAK1, JAK2, JAM2, JARID2, JAZF1, JKAMP, JMJD4,
JPH1, JUNB, KANK1, KAT14, KAT2B, KAT6B, KBTBD11, KCMF1, KCNA5, KCNA6, KCNAB1, KCNIP1, KCNK10, KCNK12, KCNMA1, KCNN2, KCTD1, KDM2A, KHDC4, KHDRBS1, KIAA0586, KIAA0753, KIAA1328, KIDINS220, KIF13A,
KIF14, KIF16B, KIF18A, KIF1B, KIF24, KIF5C, KIFAP3, KIRREL3, KIZ, KL, KLHDC10, KLHL22, KLHL24, KLHL29, KLKB1, KMT5B, KNSTRN, KNTC1, KPNB1, KREMEN1, KRT18, KSR2, KY, L1TD1, L2HGDH,
L3HYPDH, L3MBTL4, LAMA1, LAMA3, LAMA4, LAPTM4B, LARGE1, LCA5L, LCMT1, LCN8, LDB1, LDLRAD4, LENG1, LEPR, LETM1, LETM2, LGMN, LGR6, LHFPL6, LHX4, LHX5, LIMCH1, LIN54, LLGL2, LMNB1,
LMNB2, LMO2, LMO7, LMX1B, LNX2, LOC102723903, LONP2, LPAR3, LPCAT1, LPGAT1, LPP, LRBA, LRCH1, LRCH3, LRGUK, LRIG1, LRMDA, LRP1B, LRP2, LRRC1, LRRC14, LRRC20, LRRC43, LRRC8D, LSAMP,
LSM11, LSM12, LSS, LYN, LYPD6, LYRM4, LYST, MACF1, MACROD2, MACROH2A1, MACROH2A2, MAGED1, MAGI1, MAGI3, MAMDC2, MAML1, MAML3, MAMLD1, MAN1C1, MAN2A1, MAP2, MAP2K1, MAP2K4, MAP2K6, MAP3K2,
MAP3K20, MAP3K9, MAP4K4, MAP4K5, MAP9, MAPK14, MAPK1IP1L, MAPK4, MAPK9, MAPKAPK3, MAPRE2, MAPT, MARK1, MARK3, MARS1, MAST2, MAST4, MATR3, MBNL2, MBP, MCCC2, MCM9, MCMBP, MCPH1, MCU,
MDC1, MDM4, ME2, MEAF6, MED12, MED15, MED21, MED27, MED7, MEGF11, MEIS2, MEMO1, MESD, MFSD1, MFSD11, MFSD12, MGAT5, MIA2, MIB2, MICAL3, MICALL1, MICU1, MICU2, MIDEAS, MIGA1,
MINPP1, MKRN1, MKX, MLC1, MLF2, MLLT10, MLST8, MMAA, MMP10, MMP17, MMP3, MMS19, MNAT1, MOB3B, MORC3, MORN4, MOV10L1, MOXD1, MPDZ, MPHOSPH8, MRAS, MROH8, MROH9, MRPL22, MRPL45,
MRPL48, MRPL49, MRPS27, MRPS35, MRTFA, MSANTD3, MSANTD4, MSH4, MSMO1, MSRB3, MSX2, MTA2, MTAP, MTCH2, MTDH, MTHFD1, MTHFD2, MTNAP1, MTO1, MTPAP, MTRFR, MTX2, MXI1, MYADM, MYB,
MYBPC2, MYCBP2, MYCT1, MYH14, MYH9, MYL12B, MYNN, MYO10, MYO16, MYO1D, MYO1E, MYO3B, MYOM1, MYOM3, MYRIP, MZT2A, NAA60, NACA, NAGS, NAPG, NARS1, NAV2, NAV3, NBN, NCAPD3,
NCEH1, NCKAP5, NCOA3, NCOA5, NCOR1, NDE1, NDFIP1, NDUFA10, NDUFA5, NDUFA6, NDUFAF2, NDUFB7, NDUFC1, NEDD4L, NEGR1, NEK1, NEK5, NEMP2, NEUROG2, NF2, NFIC, NFS1, NFXL1, NFYC, NINJ2,
NIPSNAP3B, NIT2, NKTR, NKX2-2-AS1, NLK, NLRP9, NME4, NME6, NME7, NMNAT3, NMT2, NOL4L, NOP58, NOS1, NOS1AP, NOTCH2, NPAS1, NPAS3, NPFFR1, NPNT, NR1H4, NR2F2, NR3C2, NR5A2, NRF1,
NRG2, NRG4, NRIP1, NRP2, NRXN3, NSF, NSMCE1, NSMCE2, NSUN4, NSUN6, NT5C2, NT5DC3, NTF4, NTM, NUBPL, NUCB2, NUDCD3, NUDT15, NUDT19, NUFIP2, NUMB, NUP107, NUP155, NUP42, NUP85,
NUP93, NUPR2, NUS1, NVL, NWD2, NXN, NXPH1, NYX, OARD1, OAS2, OASL, OCA2, OCRL, ODF2, OIT3, OPA1, OPCML, OPN5, OPRD1, OR10H3, ORMDL1, OSBP, OSBPL10, OSBPL9, OSCP1,
OTUD5, OTX1, OTX2-AS1, P2RX7, P3H1, P3H3, PACRG, PACSIN2, PADI1, PADI3, PADI6, PAFAH2, PAG1, PAH, PAIP1, PAK5, PALLD, PALM2AKAP2, PALM3, PAN3, PANK2, PANK3, PANX3, PARD3B, PARP1,
PARP4, PARVB, PATL2, PBX1, PCCA, PCCB, PCDH10, PCDH15, PCDH8, PCGF5, PCID2, PCNP, PCNT, PCSK1N, PCSK2, PCSK4, PCSK5, PCSK6, PDCD6, PDE10A, PDE11A, PDE3A, PDE4B, PDE4C, PDE4D,
PDE4DIP, PDE7A, PDE7B, PDE8A, PDGFB, PDIK1L, PDK4, PDLIM1, PDSS2, PDXDC1, PDZD2, PDZRN3, PDZRN4, PEBP4, PECAM1, PELI1, PEPD, PFDN2, PFKFB2, PGM2, PHACTR2, PHACTR4, PHAX, PHF7, PHKB,
PHLDA2, PHLDB3, PHLPP1, PI16, PI4K2B, PI4KA, PIANP, PIEZO1, PIEZO2, PIGB, PIGU, PIK3C2G, PIK3C3, PIK3CB, PIK3R1, PIP5K1B, PITPNB, PITPNM2, PKHD1, PKM, PKN2, PKNOX1, PKP4, PLA1A, PLA2G7,
PLA2R1, PLAGL1, PLBD1, PLCB1, PLCB4, PLCL2, PLD1, PLD3, PLEKHA2, PLEKHA5, PLEKHA7, PLEKHG1, PLEKHG2, PLEKHH1, PLEKHH2, PLEKHM3, PLK4, PLPBP, PLPPR2, PLXNA2, PLXNA4, PM20D2, PMS1, PNMA2, PNPLA1,
PNRC1, POC1B, POLR2G, POLR3E, POR, POU2AF1, POU2F1, POU6F2, PPA2, PPARA, PPARGC1B, PPAT, PPEF2, PPFIA2, PPFIBP1, PPIC, PPIH, PPIL1, PPIP5K1, PPM1D, PPM1E, PPP1R12B, PPP1R1C, PPP1R36, PPP2R5A,
PPP2R5C, PPP4R1, PPT1, PRAG1, PRC1, PRDM1, PRDM13, PRDM2, PRICKLE1, PRKAA2, PRKAR2B, PRKCB, PRKCE, PRKCI, PRKD1, PRKN, PRND, PROM1, PRPF18, PRR3, PRRC2B, PRRG2, PRSS16, PRSS36, PRSS48,
PRTG, PSMB7, PSMD14, PSPH, PSTPIP1, PTBP3, PTCH1, PTK2, PTPN13, PTPN14, PTPN9, PTPRA, PTPRG, PTPRJ, PTPRK, PTPRM, PTPRO, PTPRT, PTTG1IP, QPCT, RAB14, RAB19, RAB31, RAB39A, RAB3B,
RAB42, RAB5IF, RAB7A, RAB8A, RABEP2, RABGAP1L, RABIF, RACGAP1, RAD18, RADIL, RAF1, RAI14, RALGAPA1, RALGAPB, RALGPS1, RALGPS2, RALY, RAMAC, RANBP17, RANBP3L, RAP1GAP2, RAPGEF1, RAPGEF2, RAPGEF4, RARB,
RASA2, RASGRF1, RASGRF2, RASSF3, RAVER2, RBFA, RBFOX1, RBFOX2, RBM14, RBM17, RBM20, RBM25, RBM39, RBM45, RBM7, RBMS1, RBMS3, RBPMS, RBSN, RCC1, RCSD1, RECK, REEP1, RELA, RELCH,
RERE, RETREG1, RFFL, RFTN1, RFWD3, RGS6, RHOD, RIF1, RIGI, RIMS2, RIOK1, RIOX2, RIPPLY2, RLBP1, RMND5B, RNASE10, RND3, RNF10, RNF111, RNF125, RNF13, RNF14, RNF144B, RNF152, RNF181,
RNF187, RNF24, RNF44, RNFT2, ROR2, RORA, RPF1, RPH3A, RPL17, RPL37A, RPN1, RPS6KA5, RPS6KB1, RPS9, RRAS2, RREB1, RSRC1, RTF1, RTN1, RTN2, RTN4IP1, RTRAF, RUBCN, RUFY3, RUNX1,
RUNX2, RUSC2, RWDD1, RWDD3, RYR1, RYR2, S100A11, S100A6, SAAL1, SACM1L, SACS, SAE1, SAMD4A, SARAF, SBF1, SBK1, SCGN, SCML4, SCN7A, SCNN1G, SCRN3, SCYL2, SCYL3, SDC3, SDC4,
SDCCAG8, SDK1, SEC14L2, SEC14L5, SEC22A, SEC23A, SEC24C, SEC61A2, SEC62, SECISBP2, SECISBP2L, SEL1L, SEMA5A, SEMA6D, SENP7, SEPHS1, SERINC3, SERTAD2, SERTAD4, SESTD1, SETX, SEZ6, SEZ6L, SF3B1, SFMBT2,
SFPQ, SFT2D2, SGCD, SGCE, SGK1, SGMS1, SGMS2, SGSM3, SH3BGRL2, SH3BP1, SH3D19, SH3GL3, SH3PXD2A, SH3PXD2B, SH3RF2, SH3RF3, SHC3, SHISA6, SHISA9, SHLD1, SHMT1, SHROOM3, SIAH2, SIGIRR, SIK3,
SIL1, SIPA1L2, SIPA1L3, SIRT4, SKAP1, SKOR2, SLC11A2, SLC12A5, SLC12A8, SLC15A5, SLC16A14, SLC16A7, SLC1A3, SLC22A5, SLC23A2, SLC24A3, SLC25A12, SLC25A13, SLC25A16, SLC25A28, SLC25A3, SLC28A3, SLC2A12, SLC2A13, SLC30A8,
SLC30A9, SLC35C1, SLC35D1, SLC35F1, SLC38A12, SLC38A4, SLC38A9, SLC3A1, SLC41A2, SLC44A2, SLC44A5, SLC45A1, SLC5A11, SLC68A1, SLC6A5, SLC6A6, SLC7A8, SLCO2B1, SLCO3A1, SLIT3, SLMAP, SMAD2, SMAD5, SMAP1, SMAP2,
SMARCA2, SMARCA4, SMARCAD1, SMCHD1, SMOC2, SNAI2, SNAP29, SNAPC1, SNAPC3, SNCAIP, SNRNP48, SNTB1, SNX29, SNX30, SNX4, SNX8, SOCS2, SORCS2, SORD, SORL1, SOX5, SOX6, SOX7, SP1, SP9,
SPAG9, SPART, SPATA13, SPATA4, SPATS2, SPEN, SPG11, SPG7, SPIDR, SPMIP7, SPOCK1, SPOP, SPOUT1, SPPL2A, SPRED2, SPRR1A, SPTAN1, SPTBN1, SPTBN4, SPTLC1, SQOR, SRBD1, SRC, SRCIN1, SREBF2,
SRP9, SRPK2, SRRM4, SRSF1, SRSF5, SS18L1, SSBP2, SSH1, ST14, ST6GALNAC3, ST6GALNAC5, ST7, STAB2, STARD13, STARD5, STARD8, STAT4, STAT5B, STC1, STIL, STIM1, STIM2, STK10, STK24, STK32C,
STK4, STON2, STOX1, STRA6, STRA8, STRADA, STRAP, STRIP2, STRN, STT3B, SUFU, SUGCT, SUSD5, SWAP70, SYDE2, SYN3, SYNE2, SYS1, SYT12, SYT14, SYT17, SYT4, SYVN1, TACC1, TADA2A,
TAF3, TAF5, TANC1, TAS1R2, TASP1, TAX1BP1, TBC1D14, TBC1D22A, TBC1D31, TBC1D4, TBCA, TBCK, TBL1XR1, TBXAS1, TCAIM, TCEANC2, TCF20, TCF4, TCF7L2, TCFL5, TCP11L1, TDRD1, TDRD3, TEAD1, TEAD4,
TEC, TECTA, TEDC2, TENM2, TENT2, TEX14, TEX36, TFAP2D, TFAP2E, TFCP2L1, TGFBR3, TGM5, THEM6, THSD4, TIAM1, TIGAR, TIMM8B, TINAGL1, TJP2, TLN2, TM9SF1, TM9SF2, TM9SF4, TMCC3, TMED10,
TMED2, TMED5, TMEFF1, TMEM108, TMEM128, TMEM131L, TMEM132B, TMEM132D, TMEM145, TMEM163, TMEM17, TMEM253, TMEM255A, TMEM260, TMEM38B, TMEM41A, TMEM59, TMEM60, TMEM62, TMEM65, TMEM70, TMEM71, TMEM98, TMTC3, TMX4,
TNFAIP8, TNIK, TNIP1, TNN, TNPO1, TNRC18, TNS2, TNS3, TNS4, TOGARAM1, TOMM20L, TOPBP1, TOX, TOX3, TP53, TP53INP2, TPO, TPRG1, TPST2, TPX2, TRABD2B, TRAF3, TRAF3IP2, TRAF3IP3, TRAM2,
TRANK1, TRAPPC5, TRIM2, TRIM27, TRIM37, TRIM54, TRIM59, TRIM71, TRIM9, TRIQK, TRMO, TRMT10A, TRPC5, TRPM1, TRPM4, TRRAP, TSGA10, TSHZ1, TSHZ2, TSPAN15, TSPAN18, TSPAN3, TTBK1, TTC19, TTC21B,
TTC23, TTC28, TTC29, TTC33, TTC4, TTC7A, TTC8, TTI1, TTLL1, TTLL5, TUBA1C, TUBG2, TUBGCP3, TUT7, TWF1, TWSG1, TXLNA, TXNRD1, TYW3, TYW5, UBA52, UBAC2, UBALD1, UBAP1L, UBASH3A,
UBASH3B, UBE2E2, UBE2G1, UBE2G2, UBE2J1, UBE2K, UBE2L6, UBE2O, UBE3D, UBE4B, UBR3, UBR5, UBTD2, UBXN2A, UCK2, UEVLD, UGGT2, ULK2, ULK4, UNC5CL, UNCX, UNKL, UPF1, UPF2, UPF3A,
UPF3B, UPP2, URGCP, URI1, USP11, USP15, USP22, USP29, USP31, USP37, USP38, USP46, USP53, USP7, UST, UVRAG, UXS1, VCP, VCPKMT, VEPH1, VGLL4, VMP1, VPS13C, VPS25, VPS35L,
VPS8, WASF1, WASL, WBP1L, WDR11, WDR25, WDR44, WDR47, WDR64, WDR7, WDR72, WDR76, WDR91, WHAMM, WIPF2, WIPF3, WNT16, WNT5B, WRAP73, WRNIP1, WWC1, XKR4, XPO5, XPO6, XPOT,
XPR1, XXYLT1, YARS1, YARS2, YEATS2, YIF1B, YLPM1, YPEL2, YWHAB, YWHAE, ZBBX, ZBTB16, ZBTB38, ZBTB49, ZC2HC1A, ZC3H12B, ZC3HAV1L, ZCCHC3, ZCCHC7, ZCCHC9, ZFAND3, ZFAT, ZFC3H1, ZFHX3, ZFP1,
ZFP42, ZFP64, ZFYVE1, ZHX3, ZIC2, ZMYM6, ZMYND11, ZMYND8, ZNF205, ZNF226, ZNF235, ZNF282, ZNF317, ZNF334, ZNF341, ZNF366, ZNF451, ZNF473, ZNF48, ZNF536, ZNF566, ZNF575, ZNF639, ZNF652, ZNF704,
ZNF706, ZNF784, ZNF787, ZNF800, ZNF865, ZNFX1, ZNRF1, ZNRF3, ZRSR2, ZSCAN12, ZSCAN29, ZSWIM6, ZSWIM7, ZSWIM9
